PMC4639699-Table3.XLS-Sheet1-Supplementary Table 4 GENES DOWN-REGULATED IN hrPC12 CELLS
Homo sapiens, Enrichr library Rummagene signatures

Study: PMC4639699
Set type: gene sets mined from supplementary tables of open-access papers
Resource: https://rummagene.com/

Labelled down (789):
A4GALT, ABAT, ABCB9, ABCG1, ABCG4, ABHD3, ACE, ACER2, ACSBG1, ACSL6, ACTL6B, ACTN2, ACTRT3, ADAMTS7, ADAP1, ADCYAP1R1, ADGRA1, ADGRB1, ADGRF4, ADORA2A, AGAP2, AKNAD1, ALDH1A1, ALK, ALOXE3,
ALX3, AMN, ANGPT2, ANKH, ANKRA2, ANKRD45, ANO6, ANO9, ANTKMT, AP1M2, APC2, APLP1, AQP5, ARC, ARHGAP28, ARHGDIG, ARHGEF28, ARHGEF3, ARMC7, ARMCX5-GPRASP2, ARNT2, ASCL1, ASIC1, ASIC4, ASPHD1,
ASPNAT, ASTN1, ASTN2, ATCAY, ATL1, ATP1A3, ATP1B2, ATP2B2, ATP2B3, ATP4A, ATP6V1B2, ATP6V1G2, B3GNT2, B3GNT4, B3GNT8, B4GALNT4, B4GALT4, BAMBI, BARHL1, BCAM, BCAN, BCAT1, BCO2, BDKRB2, BEGAIN,
BEND5, BEX1, BEX2, BICDL1, BICDL2, BMP7, BOK, BRINP2, BRSK2, BSN, BUB1B-PAK6, C1QL4, C2CD4A, C2CD4B, CABP1, CACNA1B, CACNA1C, CACNA1D, CACNA1H, CACNA2D4, CACNB1, CACNG2, CACNG7, CADM1, CADPS,
CAMK2B, CAMK4, CAMSAP3, CARMIL1, CARMIL3, CBARP, CBLL1, CBLL2, CCDC148, CCDC184, CCL7, CCSER1, CD164L2, CD24, CDHR2, CDHR4, CDK5R2, CDO1, CDS1, CELF5, CELF6, CELSR3, CEND1, CFB, CHGA,
CHGB, CHRFAM7A, CHRNA3, CHRNA5, CHRNA7, CHRNB2, CHRNB4, CHST11, CLDN4, CLDN7, CLDN9, CLIP3, CLSTN3, CNTN2, COL11A2, COL17A1, COL27A1, COL9A2, CORO1A, CPE, CPLX1, CPNE5, CPNE7, CPNE9, CPZ,
CRABP1, CREM, CRLF1, CSDC2, CYB561, CYP24A1, CYP2S1, DACT3, DAGLA, DAPK1, DAPK2, DBH, DBNDD1, DCN, DEFB129, DEGS1, DIRAS1, DISP2, DKK3, DLG4, DLGAP3, DLK1, DLK2, DLL3, DLX3,
DMKN, DMTN, DNAI1, DNAI2, DNAJC12, DNM1, DNM3, DNMT3B, DOC2B, DPF3, DPP6, DQX1, DRC12, DRC5, DUSP15, DUSP2, DUSP4, DUSP8, DYDC1, DYSF, EBF4, ECEL1, EFNB3, EGR4, EHBP1L1,
EHD3, EHHADH, ELAVL3, ELF3, ELMO1, ELOVL3, ELOVL7, ENGASE, EPAS1, EPB41L4A, EPB41L4B, EPCAM, EPHA10, EPHB2, EPHB6, EPHX1, ESPN, ESYT3, ETNK2, EYA2, FA2H, FAM107B, FAM110B, FAM162A, FAM163A,
FAM167A, FAM20C, FAM234B, FAM43B, FAM78A, FAM89A, FBLL1, FBN1, FEV, FEZ1, FHDC1, FIBCD1, FILIP1, FITM2, FJX1, FMNL2, FN3K, FOS, FOXH1, FREY1, FRMD5, FRY, FUT1, FUT7, FZD9,
GABRB3, GALNT3, GALNT6, GALNT9, GAPDHS, GAS6, GATA2, GCGR, GCH1, GDAP1, GDAP1L1, GFRA2, GIPR, GJD2, GLS2, GLT1D1, GNA14, GNAO1, GNG3, GNG7, GNG8, GNMT, GNPTG, GOLGA7B, GP1BA,
GPD1, GPER1, GPHA2, GPR135, GPR139, GPR150, GPR22, GPR27, GPR62, GPRASP2, GPRIN1, GPRIN2, GRB7, GRHL2, GRIA2, GRID2IP, GRIN1, GUCY1A1, H2BC26, HAND1, HAP1, HCN2, HCN3, HES7, HHATL,
HMOX1, HOMER2, HOPX, HOXB7, HOXC4, HPCA, HR, HS3ST6, HSD11B2, HSD17B14, HTR3A, ID1, IFITM10, IFT27, IGSF9, IL11, IL18, IL22RA1, IL4R, IMMP2L, INA, INPP5J, IQSEC3, ISL1, IVD,
JAG2, JAKMIP1, JPH3, JPH4, KCNA7, KCNC1, KCND3, KCNG2, KCNH3, KCNH4, KCNH6, KCNJ11, KCNJ12, KCNJ18, KCNJ4, KCNK2, KCNK3, KCNQ2, KCNT1, KCTD15, KIAA1614, KIF26B, KIFC2, KIRREL2, KISS1R,
KLK7, KREMEN2, KRT1, KRT76, KRT8, L1CAM, LAD1, LAMB3, LBX2, LCP1, LCP2, LGR5, LHFPL5, LHX4, LHX6, LIN28A, LINGO1, LINGO3, LIX1, LPL, LRFN1, LRFN3, LRP11, LRP3, LRRC10B,
LRRC3, LRRC4B, LRRC73, LRRC75A, LRRN2, LRRN4CL, LRTM2, LSR, LYNX1, LYNX1-SLURP2, LYPD3, LZTS1, MACROH2A2, MADD, MAFA, MAFB, MAN2A1, MANEAL, MAPK13, MAPK8IP1, MAPK8IP2, MAPT, MATK, MBOAT4, MCAM,
MCF2L, MDGA1, MEGF11, METTL27, MGLL, MGMT, MKRN3, MLPH, MMD, MMP13, MPP2, MPP3, MPPED2, MPV17L, MREG, MTFP1, MYO3B, MYPOP, MYT1, NALF1, NAP1L2, NAP1L3, NCALD, NCAM1, NCAN,
NECTIN1, NGFR, NIBAN3, NLGN3, NMNAT2, NNAT, NOVA2, NOXA1, NPAS1, NPHS1, NRGN, NRP2, NRSN1, NRXN1, NRXN2, NSG1, NSG2, NTN1, NTNG2, NTRK2, NUAK2, NXPH3, NXPH4, NYAP2, OGDHL,
OLFM1, OLFM2, OSBPL10, OTUD7A, OVOL1, OVOL2, P2RX2, P2RX6, P2RY12, P2RY14, P2RY2, P2RY6, PACSIN1, PADI3, PAH, PAK6, PBLD, PC, PCDH1, PCDH9, PCDHA6, PCDHA8, PCDHB11, PCDHB12, PCDHB13,
PCDHB3, PCDHB4, PCDHB5, PCDHB8, PCDHGA1, PCGF1, PCSK1N, PDE10A, PDE9A, PDGFB, PDIA2, PDLIM1, PDXP, PDZD7, PENK, PEX5L, PGBD5, PHF21B, PHOX2A, PHYHIPL, PI16, PIK3CD, PIK3R5, PIMREG, PIP5K1B,
PKLR, PKP3, PLAT, PLCB4, PLCH2, PLCXD1, PLEKHD1, PLK5, PLLP, PLVAP, PLXDC1, PLXND1, PNCK, PNMA8B, PNPLA1, PORCN, PPFIA2, PPFIA3, PPM1J, PPP1R14C, PPP1R1B, PPP1R3B, PPP1R3C, PPP2R5B, PRLHR,
PROM2, PRR5, PRRT4, PRSS56, PSD, PSD2, PTK2B, PTP4A3, PTPN18, PTPRN, PTPRN2, PTPRR, RAB27A, RAB33A, RAB3A, RAB3B, RAB3C, RAB40A, RAB40AL, RAB40B, RAI2, RAP1GAP2, RAPGEF5, RASD1, RASD2,
RASSF7, RBFOX3, RBM11, RBM15, RBPMS, RCAN1, REEP6, RELL2, REM2, RESP18, RGN, RGS11, RGS17, RGS4, RGS9, RIIAD1, RIMBP2, RIMS4, RIPPLY3, RNF112, RNF217, RNF34, ROBO1, ROGDI, ROM1,
RPH3A, RPH3AL, RPL39L, RPRML, RPS21, RPS6KL1, RSPH1, RSPH14, RTBDN, RTN1, RTN2, RTN4R, RTN4RL1, RUNDC3A, RXFP2, RYR2, S100A1, S100A5, S1PR5, SACK1A, SACK1E, SARM1, SATB1, SATL1, SBK1,
SCAMP5, SCG2, SCG3, SCG5, SCN2A, SCN3B, SCRT1, SCRT2, SCUBE1, SDK2, SEC14L3, SEMA3G, SEMA5A, SEMA6D, SEPTIN3, SEZ6, SEZ6L2, SGSM3, SH2B2, SH2D2A, SH2D3C, SH3GL2, SH3GL3, SHANK2, SHANK3,
SHC2, SHISA7, SHISAL1, SIPA1L2, SIX1, SLC10A4, SLC12A8, SLC13A3, SLC16A12, SLC16A5, SLC18A1, SLC18A3, SLC1A5, SLC22A10, SLC22A12, SLC22A23, SLC22A25, SLC22A9, SLC25A29, SLC26A3, SLC26A4, SLC29A1, SLC29A4, SLC2A14, SLC2A3,
SLC31A1, SLC35D3, SLC35G2, SLC37A1, SLC44A4, SLC45A1, SLC45A3, SLC4A11, SLC5A5, SLC6A2, SLC7A8, SLC8A2, SLC9A2, SLCO2B1, SLIT1, SMAGP, SMARCA1, SMCO4, SMIM17, SMPD3, SNAI3, SNAP25, SNCB, SNRK, SOX18,
SPINT1, SPIRE2, SPOCK1, SPOCK2, SPP2, SPRN, SPRR1A, SPSB4, SPTBN4, ST6GALNAC2, ST6GALNAC3, ST8SIA1, STAC2, STAG2, STC1, STK32A, STK32C, STMN2, STMN3, STMN4, STX1A, STX1B, SULT2B1, SUSD2, SUSD4,
SV2A, SVOP, SYN2, SYNGR3, SYP, SYPL2, SYT1, SYT17, SYT3, SYT4, SYT5, SYT7, SYTL4, TAC1, TAC4, TAGLN3, TBX3, TBX4, TDRD5, TDRD9, TEAD3, TESC, TEX101, TH, TIGD3,
TLX2, TM4SF4, TM7SF2, TMCC2, TMCC3, TMEFF2, TMEM108, TMEM119, TMEM130, TMEM145, TMEM147, TMEM150B, TMEM150C, TMEM151B, TMEM176A, TMEM176B, TMEM178A, TMEM179, TMEM184A, TMEM198, TMEM229B, TMEM255B, TMEM266, TMEM35A, TMEM44,
TMEM51, TMEM74, TMEM74B, TNK1, TNR, TP53I11, TP73, TRIB3, TRIM6, TRIM9, TRMT9B, TRPC3, TRPM2, TSPAN1, TSPAN18, TSPAN7, TSPYL4, TTC12, TTC24, TTC9, TTLL11, TUBB3, TXK, UBE2QL1, ULK1,
UNC5A, UNC5C, USP11, VAMP1, WNK2, WNT10A, WWC1, XKR7, YPEL4, ZAR1, ZMAT4, ZNF423, ZNF575, ZNF580
